open form four-way junction DNA binding
Rattus norvegicus, Gene Ontology annotations

Binding to a DNA segment containing the open form of a four-way junction, also known as a Holliday junction, a structure where two DNA double strands are held together by reciprocal exchange of two of the four strands, one strand each from the two original helices. The open form of a four-way junction can be diagrammed without any of the strands crossing over.

Identifier: GO:0000401
Synonyms: open form Holliday junction binding
Parent terms: is a four-way junction DNA binding
Aspect: molecular function
Evidence codes: IDA direct assay

Genes annotated directly (1):
- Hmgb1 (high mobility group box 1): enables, IDA PMID:10962007
